microRNA set: Chromosome 19
Species: Mus musculus
Database: miEAA, miRBase Chromosomes precursor

microRNAs (38):
- mmu-mir-101b
- mmu-mir-107
- mmu-mir-1192
- mmu-mir-12192
- mmu-mir-12193
- mmu-mir-146b
- mmu-mir-192
- mmu-mir-194-2
- mmu-mir-1950
- mmu-mir-204
- mmu-mir-3084-1
- mmu-mir-3084-2
- mmu-mir-3085
- mmu-mir-3086
- mmu-mir-3970
- mmu-mir-496b
- mmu-mir-5046
- mmu-mir-5114
- mmu-mir-5136
- mmu-mir-5623
- mmu-mir-6405
- mmu-mir-6407
- mmu-mir-6715
- mmu-mir-6984
- mmu-mir-6985
- mmu-mir-6986
- mmu-mir-6987
- mmu-mir-6988
- mmu-mir-6989
- mmu-mir-6990
- mmu-mir-6991
- mmu-mir-6992
- mmu-mir-6993
- mmu-mir-6994
- mmu-mir-6995
- mmu-mir-8090
- mmu-mir-8091
- mmu-mir-8092
